15150091-Table2
Homo sapiens, Harmonizome dataset GeneSigDB Published Gene Signatures

Study: PMID:15150091
Link: http://genesigdb.org/genesigdb/signaturedetail.jsp?signatureId=15150091-Table2
Set type: PubMedID
Association: gene-PubMedID associations by PubMedID of publication reporting gene signature
Measurement: association by data aggregation

Genes (54):
ADGRG6, ADRB2, ALX1, AP1S2, ASAH1, ATP1B3, CAPN3, CDH19, CDK2, CREM, CRYAB, CRYBG1, CTH, DECR1, ERBB3, FGFR1, GPR137B, GYG1, GYPC, HSD17B1, HSPB2, IRF4, ITPKB, KCNAB2, KYNU,
LGALS3, LRRFIP1, MBP, MITF, NFIL3, OCA2, PDLIM3, PLAT, PLP1, PMEL, PRKAR1A, PRUNE2, QPCT, RAB33A, RGS2, SDCBP, SH3BGR, SIK1, SLC7A5, SOX10, ST6GALNAC2, STAT5A, TACC1, TFAP2A, TNFAIP3,
TNFRSF14, VAT1, WIPI1, ZFYVE16
